# alopecia

Organism: Homo sapiens
Source: Harmonizome dataset DISEASES Text-mining Gene-Disease Association Evidence Scores
Set type: disease
Association: gene-disease associations from automated text-mining of biomedical literature
Measurement: association by text-mining

A hypotrichosis that is characterized by a loss of hair from the head or body. (Human Disease Ontology, DOID_987)

Genes (419):
LPP, MBTPS2, VDR, BTD, KRT15, EDA2R, AIRE, EBP, AR, FOXN1, HOXC13, KRT86, CD4, DCAF17, IKBKG, HR, SHBG, TXNL1, SRD5A2, CLEC2A, RBM28, POMC, SLC39A4, TOP1, DSG4,
RIN2, CDSN, CYP27B1, COL17A1, KRT33B, EGFR, ERBB2, ALPG, ALPP, ALPL, CD200, FGF5, LMNA, KRT14, HLCS, ZDHHC13, IFRD2, HLA-C, KRT81, FIBP, KRT37, CRISP1, PKP1, NISCH, HACD3,
RASSF9, KRT17, IKZF4, FGF18, ULBP3, ZNF271P, ALX4, DHODH, LPAR6, LCE5A, SLITRK1, DSP, ARMC9, IVL, TCHH, ZNF397, CDAN1, PGGT1B, CYP24A1, ALB, HTRA1, ICAM1, LIPH, STX17, MED4,
FLG, JUP, TRPS1, FGF7, IFNA2, CCDC88B, CYCS, TRPV3, CSF3, KRT85, MED1, INS, EPS8L3, TYMS, KLK3, SULT2A1, ZNF396, OAT, HSD3B1, IL1A, IGF1, GSDMA, NPHS1, MORC3, NPS,
LORICRIN, ESR1, ERAL1, PLCD3, DKK1, MLPH, CTSV, TGFB1, GJB6, KRT24, IL2, EFNA3, IFNA1, HLA-B, GOT1, LEF1, SLC22A14, DCLRE1C, KRT75, DSG1, PIMREG, GOT2, KCNE2, PTH, SRD5A1,
TNF, OTUD4, CRH, PLXNA1, APCDD1, KRT1, STS, FASLG, RNF216, SHH, OTUD4P1, KRT83, SVIL, TNFRSF1B, TRH, ZNF24, PTPN22, TAC1, HLA-A, WDR11, PLCD1, LCK, KDM5A, CD79A, HSPA1B,
KRT16, DYNLT4, DSC3, NCOR1, LAMB3, ANTXR1, FPR2, CTLA4, MGP, GJB2, UTP4, IL1RN, PTCH2, PPP4C, SLC39A1, MS4A2, HSD17B1P1, CRTAM, SNRPE, PRKDC, PROCR, DGAT1, MIF, FBF1, HRNR,
DPP9, IL2RA, DBI, MX1, APOL2, KLRK1, COX5A, DCPS, MLX, NDUFS7, DPP8, ZMPSTE24, IL1B, PGR, GGN, NECTIN4, CRHR1, SLC24A4, RORA, CXCR3, SOX21, EHMT2, FTL, FTH1, KRT38,
IL3, MMP8, ALX3, RAG1, ALX1, NTF4, DSC2, PRL, HTR3A, TMPO, JPT1, ASIP, TG, GZMB, WDR13, KRT6A, BAAT, CHURC1, KDM4A, NSDHL, HOXA3, TPO, GGT1, MC2R, KIR2DS4,
PAICS, SKIL, GPX2, GPC6, HLA-DMB, ZNHIT2, TTC12, KDM4C, TRPV5, CALCA, SETD7, CXCL9, HLA-DQA1, GPX1, GCNA, IL31, TYMP, HLA-DQA2, SLC30A4, PSIP1, CD34, NOTCH4, HSPA1A, STUB1, SHARPIN,
SELENOS, INCENP, C3, FOXP3, CKAP4, SLC39A2, CBS, TGM1, CREB3L4, SCD, DNTT, SLC5A11, CRHR2, CA6, IL16, FST, STK24, BAX, HDAC1, CLTB, WNT3A, TXNRD1, CABIN1, C12orf57, CACNB4,
PIDD1, NDUFS2, MAGEE1, WASL, GNLY, GGT2P, BAG4, WNT10A, PRDX5, SLC7A4, LGR4, VCAN, TXNRD2, TRPV6, TH, SCAP, KDM4B, PDSS1, NECTIN1, CXCL10, FGFR2, CFP, NEXN, HDAC2, MYLIP,
GLI1, GPX4, ICAM2, PAX1, TP53, FMN2, ZKSCAN7, TNFRSF19, AFDN, NGFR, HDAC9, CRP, NTF3, BMAL1, PTGDR2, KNL1, PTGDR, SMO, HERC2, APPL1, CD8B, PDE9A, STAR, CST6, TACR1,
CDK13, RECQL4, CD33, LAMA5, HLA-DRB5, HSD17B6, CTSL, VPS33B, PMP2, CDK2, CYP2C8, CYP21A2, FOXQ1, PTPN12, ERBB3, FA2H, CLDN1, PTPRD, CMAS, MRS2, MSX2, PSMA2, RXRA, HLA-DRB1, CRHBP,
F2, CD44, BTNL2, WAS, TGM3, GART, NCAM1, IGLV2-8, FRAS1, SIN3A, NES, MCAT, GPX5, IL7R, RPL22, EGLN2, IFNG, TLR1, MME, B3GAT1, HLA-DQB1, SP100, FAIM2, PTPN11, ASRGL1,
HDAC7, PNLIP, ICOSLG, ORM1, KLRC2, IL18R1, USP9X, CLEC16A, MYBPC1, KLF10, MBD4, AFG2A, IGFBP3, F10, MECOM, FCRL3, AGO2, CCL27, MICA, CD40, TIA1, IL18BP, TBX21, PMEL, JAK1,
C5, NGF, LRBA, CCR8, B2M, CD19, PMS2, EREG, SHOX, CD80, SOD2, FOXC2, NELFCD, KDM1A, OR10R2, NR3C1, GCGR, OCA2, TRAF1
